# cyclin-dependent protein kinase activity (GO:0097472)

Organism: Mus musculus
Source: miEAA, GO Annotations indirect mature

microRNAs (1):
- mmu-miR-425-5p
